# U2-type prespliceosome assembly

Organism: Mus musculus
Source: Gene Ontology annotations
Aspect: biological process
Evidence codes: IBA biological aspect of ancestor; IEA electronic annotation; ISO sequence orthology; ISS sequence or structural similarity

The aggregation, arrangement and bonding together of a set of components to form an U2-type prespliceosome.

Genes annotated directly (6):
- Htatsf1 (HIV TAT specific factor 1): involved in, ISS; IBA; IEA; ISO
- Sf3a2 (splicing factor 3a, subunit 2): involved in, ISS; IBA; ISO
- Ddx42 (DEAD box helicase 42): involved in, ISS; IEA; ISO
- Sf3a3 (splicing factor 3a, subunit 3): involved in, ISS; IEA; ISO
- Sf3a1 (splicing factor 3a, subunit 1): involved in, ISS; IEA; ISO
- Ddx46 (DEAD box helicase 46): involved in, ISS; ISO

Identifier: GO:1903241
Synonyms: major prespliceosome assembly; major prespliceosome formation; U2-type prespliceosome formation
Parent terms: is a spliceosomal complex assembly
